Organism: Mus musculus
Source: RegNetwork

Targets (13):
Tfcp2l1, Sall4, Ctr9, Sox2, Rnf2, Aire, Iqcb1, Nanog, Wdr1, Ighmbp2, Ruvbl1, Leo1, Dmap1

Regulator: Ruvbl2 (RuvB-like AAA ATPase 2)
